Relations of Homo sapiens AMN1 in curated interaction databases, through Pathway Commons

AMN1 interacts with ELOB (BioGRID) [PMID 31253590]; PRELID3A (BioGRID) [PMID 33961781]; SUGT1 (BioGRID) [PMID 33961781]; TCEAL1 (BioGRID) [PMID 33961781].